Organism: Aspergillus nidulans FGSC A4
Source: Gene Ontology annotations
Aspect: cellular component
Evidence codes: IBA biological aspect of ancestor

Genes annotated directly (1):
- preB (alpha-factor pheromone receptor STE2): part of, IBA

GO term: G protein-coupled receptor homodimeric complex
A protein complex that contains two G protein-coupled receptors (GPCRs) of the same subtype. Formation of a GPCR homodimer may be important for the transport of newly formed receptors to the cell surface, and the function of the receptor.
Identifier: GO:0038038
Synonyms: G-protein coupled receptor homodimer; G-protein coupled receptor homodimeric complex; GPCR homodimer
Parent terms: is a G protein-coupled receptor dimeric complex
